autoimmune lymphoproliferative syndrome type 2A
Danio rerio, Alliance of Genome Resources disease annotations

An autoimmune lymphoproliferative syndrome that has material basis in mutation in the CASP10 gene.

Identifier: DOID:0110115
Synonyms: ALPS2; ALPS2A; autoimmune lymphoproliferative syndrome type II; autoimmune lymphoproliferative syndrome type IIA
Parent terms: is a autosomal dominant disease; is a autoimmune lymphoproliferative syndrome
Evidence codes: IEA electronic annotation

Associated genes (1):
- casp10 (caspase 10, apoptosis-related cysteine peptidase): implicated via orthology, IEA based on CASP10 (Hsa)
